Relations of Homo sapiens EMC3 in curated interaction databases, through Pathway Commons

EMC3 interacts with ADIPOQ (BioGRID) [PMID 33961781]; ALDH18A1 (BioGRID) [PMID 35271311]; APOA2 (BioGRID) [PMID 33961781]; ATG2A (IntAct) [PMID 31412244]; ATP1B4 (BioGRID) [PMID 26186194]; CANX (IntAct/BioGRID) [PMID 29568061, 35271311]; CCDC47 (BioGRID) [PMID 35271311]; CCDC8 (BioGRID) [PMID 24711643]; CDC42 (BioGRID) [PMID 31871319]; CFTR (IntAct) [PMID 36012204]; CLEC4D (BioGRID) [PMID 34709727]; CLEC4E (BioGRID) [PMID 34709727]; CLPP (BioGRID) [PMID 32628020]; COPE (BioGRID) [PMID 35271311]; CPT1A (BioGRID) [PMID 31536960]; CSGALNACT2 (IntAct/BioGRID) [PMID 28514442]; CTDNEP1 (IntAct/BioGRID) [PMID 27880917]; CYB5B (BioGRID) [PMID 31536960]; DCTN1 (IntAct/BioGRID) [PMID 26638075]; DDOST (BioGRID) [PMID 35271311]; DEFB106A (BioGRID) [PMID 33961781]; DEFB106B (BioGRID) [PMID 33961781]; DERL2 (IntAct/BioGRID) [PMID 22119785]; DNAJC1 (BioGRID) [PMID 33957083]; DNAJC16 (BioGRID) [PMID 33957083].
EMC3 interacts with DNAJC22 (BioGRID) [PMID 33957083]; DNAJC25 (BioGRID) [PMID 33957083]; E2F1 (BIND) [PMID 12808131]; EDEM3 (BioGRID) [PMID 28366632]; EFTUD2 (BioGRID) [PMID 28515276]; EGFR (BioGRID) [PMID 24797263]; EMC1 (IntAct/BioGRID) [PMID 22119785, 27342126, 28514442, 32439656, 33961781, 35271311]; EMC10 (IntAct/BioGRID) [PMID 22119785, 28514442, 32439656, 33961781, 35271311]; EMC2 (IntAct/BioGRID) [PMID 22119785, 26186194, 26496610, 27342126, 28514442, 32439656 and 2 more]; EMC4 (IntAct/BioGRID) [PMID 22119785, 28514442, 32439656, 33961781, 35271311]; EMC6 (IntAct/BioGRID) [PMID 28514442, 32439656, 33961781]; EMC7 (IntAct/BioGRID) [PMID 22119785, 28514442, 32439656, 33961781, 35271311]; EMC8 (IntAct/BioGRID) [PMID 22119785, 28514442, 32439656, 33961781, 35271311]; EMC9 (IntAct/BioGRID) [PMID 22119785, 28514442, 32439656, 33961781, 35271311]; ENPP6 (IntAct/BioGRID) [PMID 26186194, 28514442]; FBXO2 (BioGRID) [PMID 33961781]; FBXO6 (BioGRID) [PMID 22268729]; FIS1 (BioGRID) [PMID 32877691]; FKBP8 (BioGRID) [PMID 32877691]; GNRH1 (IntAct/BioGRID) [PMID 28514442]; IFNA21 (IntAct/BioGRID) [PMID 28514442, 33961781]; IKBKE (IntAct) [PMID 17353931]; LLCFC1 (BioGRID) [PMID 33961781]; LMBR1L (BioGRID) [PMID 31073040]; MAK16 (BioGRID) [PMID 33961781].
EMC3 interacts with MMGT1 (IntAct/BioGRID) [PMID 22119785, 26496610, 27342126, 28514442, 32439656, 33961781 and 1 more]; MTAP (IntAct/BioGRID) [PMID 32296183]; NDUFB6 (BioGRID) [PMID 35271311]; OFD1 (IntAct/BioGRID) [PMID 26638075]; OTULINL (BioGRID) [PMID 31056421]; P2RY6 (IntAct/BioGRID) [PMID 30833792]; PDIA4 (IntAct/BioGRID) [PMID 28514442, 33961781]; PLAC9 (BioGRID) [PMID 33961781]; PLEKHA4 (BioGRID) [PMID 31091453]; PTPN1 (BioGRID) [PMID 32877691]; RAB7A (BioGRID) [PMID 34432599]; RAC1 (BioGRID) [PMID 31871319]; RAC2 (BioGRID) [PMID 31871319]; RAC3 (BioGRID) [PMID 31871319]; RB1CC1 (BioGRID) [PMID 34226595]; RHOA (BioGRID) [PMID 31871319]; RHOC (BioGRID) [PMID 31871319]; RHOD (BioGRID) [PMID 31871319]; RHOF (BioGRID) [PMID 31871319]; RHOG (BioGRID) [PMID 31871319]; RHOH (BioGRID) [PMID 31871319]; RHOT2 (BioGRID) [PMID 32877691]; RMDN3 (BioGRID) [PMID 32877691]; RND2 (BioGRID) [PMID 31871319]; RNF4 (BioGRID) [PMID 29180619].
EMC3 interacts with RPGRIP1L (IntAct/BioGRID) [PMID 26638075]; RPN1 (BioGRID) [PMID 35271311]; SAA1 (BioGRID) [PMID 33961781]; SCGB1D1 (IntAct/BioGRID) [PMID 28514442, 33961781]; SCN4A (BioGRID) [PMID 33961781]; SDF2L1 (BioGRID) [PMID 26186194]; SEC61B (BioGRID) [PMID 35271311]; SEC63 (BioGRID) [PMID 33957083]; SLC16A11 (IntAct) [PMID 28666119]; SLC17A2 (IntAct/BioGRID) [PMID 28514442]; SLC18A1 (IntAct/BioGRID) [PMID 28514442]; SLC25A46 (BioGRID) [PMID 32877691]; SLC28A2 (BioGRID) [PMID 33961781]; SLC4A8 (IntAct/BioGRID) [PMID 28514442]; ST7 (BioGRID) [PMID 29395067]; TAFA2 (BioGRID) [PMID 33961781]; TCTN1 (IntAct/BioGRID) [PMID 26638075]; TCTN2 (IntAct/BioGRID) [PMID 26638075]; TCTN3 (IntAct/BioGRID) [PMID 26638075]; TGOLN2 (BioGRID) [PMID 35696571]; TIPARP (BioGRID) [PMID 35439318]; TMCO1 (BioGRID) [PMID 35271311]; TMEM17 (IntAct/BioGRID) [PMID 26638075]; TMEM216 (IntAct/BioGRID) [PMID 26638075]; TMEM237 (IntAct/BioGRID) [PMID 26638075].
EMC3 interacts with TMEM33 (BioGRID) [PMID 35271311]; TMEM67 (IntAct/BioGRID) [PMID 26638075]; TMPRSS11B (BioGRID) [PMID 34709727]; TMPRSS2 (BioGRID) [PMID 34709727]; TMPRSS4 (BioGRID) [PMID 34709727]; TPTE (IntAct/BioGRID) [PMID 27880917]; TRDN (IntAct/BioGRID) [PMID 28514442, 33961781]; TRIM67 (BioGRID) [PMID 36215168]; UBAC2 (IntAct/BioGRID) [PMID 22119785]; UBC (BioGRID) [PMID 16196087]; UBQLN2 (IntAct/BioGRID) [PMID 22119785]; VAPA (BioGRID) [PMID 35271311].
EMC3 is in a complex with EMC1 (IntAct) [PMID 14681455, 29242231, 32439656, 32459176]; EMC10 (IntAct) [PMID 14681455, 29242231, 32439656, 32459176]; EMC2 (IntAct) [PMID 14681455, 29242231, 32439656, 32459176]; EMC4 (IntAct) [PMID 14681455, 29242231, 32439656, 32459176]; EMC6 (IntAct) [PMID 14681455, 29242231, 32439656, 32459176]; EMC7 (IntAct) [PMID 14681455, 29242231, 32439656, 32459176]; EMC8 (IntAct) [PMID 14681455, 29242231, 32439656, 32459176]; EMC9 (IntAct) [PMID 14681455, 29242231, 32439656, 32459176]; MMGT1 (IntAct) [PMID 14681455, 29242231, 32439656, 32459176].